Progressive extrapyramidal movement disorder
Homo sapiens, DisGeNET, all sources

UMLS: C2748610
Class: Finding

Score 0.1 to 0.3 (9):
- GAMT (guanidinoacetate N-methyltransferase)
- RARS1 (arginyl-tRNA synthetase 1)
- PLA2G6 (phospholipase A2 group VI)
- ZNF592 (zinc finger protein 592)
- MICU1 (mitochondrial calcium uptake 1)
- ATP13A2 (ATPase cation transporting 13A2)
- FA2H (fatty acid 2-hydroxylase)
- CLPB (ClpB family mitochondrial disaggregase)
- WDR73 (WD repeat domain 73)
